# ATP-dependent chromatin remodeler activity

Organism: Aspergillus nidulans FGSC A4
Source: Gene Ontology annotations
Aspect: molecular function
Evidence codes: IBA biological aspect of ancestor; IEA electronic annotation

An activity, driven by ATP hydrolysis, that modulates the contacts between histones and DNA, resulting in a change in chromosome architecture within the nucleosomal array, leading to chromatin remodeling.

Genes annotated directly (3):
- ANIA_02278 (putative RSC complex subunit (Sth1)): enables, IEA
- ANIA_02973 (DEAD/DEAH box helicase): enables, IEA
- ino80 (chromatin-remodeling ATPase INO80): enables, IEA

Genes annotated directly: enables, IBA (4):
ANIA_01255, ANIA_01956, ANIA_02255, ANIA_07103

Further genes annotated to more specific terms (6):
- ANIA_01024 (putative SNF2 family helicase/ATPase PasG)
- ANIA_03834 (uncharacterized protein)
- ANIA_05643 (putative SNF2 family helicase/ATPase)
- ANIA_10043 (putative nucleosome remodeling complex ATPase subunit (Snf2h))
- ANIA_10191 (chromatin segregase YTA7)
- swr1 (protein swr1)

Identifier: GO:0140658
Synonyms: ATP hydrolysis-dependent chromatin remodeler activity; ATP-dependent chromatin remodeller activity; ATPase-dependent chromatin remodeler activity
Parent terms: is a ATP-dependent activity, acting on DNA
Child terms with annotated genes: ATP-dependent histone chaperone activity (3); histone octamer slider activity (5)
